# cellular senescence

Organism: Bos taurus
Source: Gene Ontology annotations
Aspect: biological process
Evidence codes: IBA biological aspect of ancestor; IEA electronic annotation; ISS sequence or structural similarity

A cell aging process stimulated in response to cellular stress, whereby normal cells lose the ability to divide through irreversible cell cycle arrest.

Genes annotated directly (4):
- ECRG4 (ECRG4 augurin precursor): involved in, IBA
- ID2 (inhibitor of DNA binding 2): involved in, ISS; IEA
- NSMCE2 (NSE2 (MMS21) homolog, SMC5-SMC6 complex SUMO ligase): involved in, IEA; ISS
- TP53 (tumor protein p53): involved in, ISS

Genes annotated directly: involved in, IEA (9):
- CDKN1A (cyclin dependent kinase inhibitor 1A)
- CDKN2A (cyclin dependent kinase inhibitor 2A)
- HRAS (HRas proto-oncogene, GTPase)
- KAT6A (lysine acetyltransferase 6A)
- PML (PML nuclear body scaffold)
- PRKCD (protein kinase C delta)
- SRF (serum response factor)
- TBX2 (T-box transcription factor 2)
- WRN (WRN RecQ like helicase)

Further genes annotated to more specific terms (5):
HMGA2, MAPKAPK5, PLA2R1, SIRT1, WNT16

Identifier: GO:0090398
Parent terms: is a cellular process; part of cellular response to stress
Child terms with annotated genes: stress-induced premature senescence (4); oncogene-induced cell senescence (2)
